# GCKR

Organism: Homo sapiens
Source: Harmonizome dataset Pathway Commons Protein-Protein Interactions
Set type: interacting protein
Association: protein-protein associations from low-throughput or high-throughput protein-protein interaction data
Measurement: association by data aggregation

glucokinase (hexokinase 4) regulator. This gene encodes a protein belonging to the GCKR subfamily of the SIS (Sugar ISomerase) family of proteins. The gene product is a regulatory protein that inhibits glucokinase in liver and pancreatic islet cells by binding non-covalently to form an inactive complex with the enzyme. This gene is considered a susceptibility gene candidate for a form of maturity-onset diabetes of the young (MODY). [provided by RefSeq, Jul 2008] (NCBI Entrez Gene Database, 2646)

Genes (38):
- AAAS (aladin WD repeat nucleoporin)
- CDKN1A (cyclin dependent kinase inhibitor 1A)
- FBP1 (fructose-bisphosphatase 1)
- FBP2 (fructose-bisphosphatase 2)
- GCK (glucokinase)
- HNF1A (HNF1 homeobox A)
- HNF4A (hepatocyte nuclear factor 4 alpha)
- KHK (ketohexokinase)
- NUP107 (nucleoporin 107)
- NUP133 (nucleoporin 133)
- NUP153 (nucleoporin 153)
- NUP155 (nucleoporin 155)
- NUP160 (nucleoporin 160)
- NUP188 (nucleoporin 188)
- NUP205 (nucleoporin 205)
- NUP210 (nucleoporin 210)
- NUP214 (nucleoporin 214)
- NUP35 (nucleoporin 35)
- NUP37 (nucleoporin 37)
- NUP42 (nucleoporin 42)
- NUP43 (nucleoporin 43)
- NUP50 (nucleoporin 50)
- NUP54 (nucleoporin 54)
- NUP58 (nucleoporin 58)
- NUP62 (nucleoporin 62)
- NUP85 (nucleoporin 85)
- NUP88 (nucleoporin 88)
- NUP93 (nucleoporin 93)
- NUP98 (nucleoporin 98 and 96 precursor)
- PFKFB1 (6-phosphofructo-2-kinase/fructose-2,6-biphosphatase 1)
- POM121 (POM121 transmembrane nucleoporin)
- RAE1 (ribonucleic acid export 1)
- RANBP2 (RAN binding protein 2)
- SEH1L (SEH1 like nucleoporin)
- TKT (transketolase)
- TPR (translocated promoter region, nuclear basket protein)
- TRAF2 (TNF receptor associated factor 2)
- UBC (ubiquitin C)

Link: http://www.ncbi.nlm.nih.gov/gene/2646
